# PMC9936456-8072369.f1.txt--PRKD2 PRKD2

Organism: Homo sapiens
Source: Enrichr library Rummagene kinases
Set type: gene sets mined from supplementary tables of open-access papers
Resource: https://rummagene.com/

Genes (382):
CEACAM1, CEACAM5, CEACAM6, CEACAM7, PRKDC, PRKX, PRKY, PRLR, PRMT1, PRPF19, PRSS23, PSG1, PSG3, PSG4, PSG6, PSG7, PSG8, PSG9, PSMA1, PSMA2, PSMA3, PSMA4, PSMA5, PSMA6, PSMA7,
PSMA8, PSMB1, PSMB10, PSMB11, PSMB2, PSMB3, PSMB4, PSMB5, PSMB6, PSMB7, PSMB8, PSMB9, PSMC1, PSMC2, PSMC3, PSMC4, PSMC5, PSMC6, PSMD1, PSMD10, PSMD11, PSMD12, PSMD13, PSMD14, PSMD2,
PSMD3, PSMD4, PSMD5, PSMD6, PSMD7, PSMD8, PSMD9, PSME1, PSME2, PSME3, PSME4, PSMF1, PTGER4, PTGFRN, PTH, PTMS, PTPN18, PTPRCAP, PTPRK, PTPRN2, PTTG1, PTTG2, PTTG3P, PURA, QPCT,
RAB11B, RAB1B, RAB1C, RAB2A, RAB6A, RAB6C, RAB6D, RAB7A, RAB9A, RABGGTB, RAD1, RAD17, RAD18, RAD21, RAD23A, RAD23B, RAD50, RAD51, RAD51AP1, RAD51B, RAD51C, RAD51D, RAD52, RAD54B, RAD54L,
RAD9A, RAD9B, RAE1, RALA, RAP2A, RB1, RBBP4, RBBP6, RBBP8, RBL1, RBM14, RBM14-RBM4, RBM3, RBM5, RBM6, RBMS1, RBP4, RBX1, RCHY1, RDM1, RECQL, RECQL4, RECQL5, REPIN1, REV1,
REV3L, RFC1, RFC2, RFC3, RFC4, RFC5, RHNO1, RHOB, RHOBTB3, RHOD, RIF1, RIN2, RIT2, RMI1, RMI2, RNF111, RNF168, RNF4, RNF8, RNMT, ROPN1L, RPA1, RPA2, RPA3, RPL7A,
RPS27A, RPS6KA3, RPS6KB1, RRM1, RRM2, RRM2B, RTEL1, RUFY3, RUVBL1, RUVBL2, S100A11, SAA1, SAA2, SAC3D1, SCD, SDCBP, SEC22A, SEC23A, SEC61A1, SEM1, SEMA3B, SEMA4D, SEMA7A, SERPINB2, SERPINB6,
SERPINE2, SESN1, SET, SETSIP, SF3A3, SFN, SGCB, SGPL1, SIAH1, SIRT5, SIRT6, SKAP1, SLC1A3, SLC30A5, SLC31A2, SLC35B1, SLC6A1, SLC6A12, SLC9A6, SLCO2A1, SLX1A, SLX1B, SLX4, SMAD4, SMAD5,
SMARCA5, SMC1A, SMC1B, SMC2, SMC3, SMC4, SMUG1, SNAPC4, SNAPC5, SNX11, SNX8, SOD1, SOX7, SOX9, SP140, SP140L, SP3, SPIDR, SPO11, SPRTN, SRSF6, SSBP1, SSR3, SSRP1, ST6GALNAC2,
STAT1, STAT3, STAT5B, STX3, SUMO1, SUMO2, SUMO3, SUOX, SUPT16H, SUPT4H1, SUPT5H, SURF1, SUV39H1, SYK, SYNC, TAF10, TAF12, TAF13, TAF1C, TAF6, TAF9, TARBP2, TBCA, TCEA1, TCEA2,
TCF7L2, TDG, TDP1, TDP2, TENT4A, TEP1, TERF1, TERF2, TERF2IP, TERT, TFAM, TFDP1, TFDP2, TFDP3, TFPI2, TFPT, TGFB3, THOC1, TIA1, TIE1, TIMELESS, TINF2, TIPIN, TK1, TK2,
TLE1, TLK1, TLK2, TLN1, TMED2, TMX1, TNFRSF10A, TNFRSF10B, TNFRSF10C, TNFRSF10D, TNIP1, TOM1L2, TOP1, TOP2A, TOP2B, TOP3A, TOP3B, TOPBP1, TP53, TP53BP1, TP53I11, TP63, TP73, TPM1, TPR,
TRAF6, TREX1, TREX2, TRIM25, TRUB1, TSG101, TSPYL2, TWF1, TXNRD2, TYMP, TYMS, UBA1, UBA52, UBA7, UBB, UBC, UBE2A, UBE2B, UBE2D2, UBE2D3, UBE2I, UBE2L3, UBE2L5, UBE2L6, UBE2N,
UBE2NL, UBE2T, UBE2V2, UBP1, UBR2, UBXN1, UFD1, UGCG, UIMC1, UMPS, UNG, UPF3B, USP1, USP10, USP11, USP43, USP45, USP7, USP9X, UVSSA, VASP, VCAM1, VCP, VDAC3, VIM,
VPS28, VPS37B, VPS37D, VPS50, VRK1, WDR33, WDR48, WEE1, WNT5A, WRN, WRNIP1, XAB2, XPA, XPC, XRCC1, XRCC2, XRCC3, XRCC4, XRCC5, XRCC6, YWHAB, YWHAE, YWHAG, YWHAH, YWHAQ,
YWHAZ, YY1, ZNF385A, ZNF507, ZNF707, ZNF830, ZWINT

Study: PMC9936456
